Organism: Homo sapiens
Source: MSigDB 2026.2.Hs, GO biological process

Members (32):
- CPLX1 (complexin 1)
- CPLX2 (complexin 2)
- CPLX3 (complexin 3)
- CPLX4 (complexin 4)
- DOC2A (double C2 domain alpha)
- DOC2B (double C2 domain beta)
- MYH10 (myosin heavy chain 10)
- MYH9 (myosin heavy chain 9)
- NKD2 (NKD inhibitor of Wnt signaling pathway 2)
- PRRT2 (proline rich transmembrane protein 2)
- RAB3A (RAB3A, member RAS oncogene family)
- RIMBP2 (RIMS binding protein 2)
- RPH3A (rabphilin 3A)
- RPH3AL (rabphilin 3A like (without C2 domains))
- SNAP23 (synaptosome associated protein 23)
- SNAP25 (synaptosome associated protein 25)
- SNAP29 (synaptosome associated protein 29)
- SNAP47 (synaptosome associated protein 47)
- STX11 (syntaxin 11)
- STX19 (syntaxin 19)
- STX1B (syntaxin 1B)
- STX2 (syntaxin 2)
- STXBP1 (syntaxin binding protein 1)
- SYT1 (synaptotagmin 1)
- SYT11 (synaptotagmin 11)
- SYT13 (synaptotagmin 13)
- SYT2 (synaptotagmin 2)
- SYT4 (synaptotagmin 4)
- SYT5 (synaptotagmin 5)
- SYT7 (synaptotagmin 7)
- SYT8 (synaptotagmin 8)
- SYT9 (synaptotagmin 9)

Gene list: GOBP_VESICLE_FUSION_TO_PLASMA_MEMBRANE
vesicle fusion to plasma membrane
Exact source: GO:0099500
